Organism: Homo sapiens
Source: Enrichr library Virus-Host PPI P-HIPSTer 2020
Set type: human proteins that interact, or are predicted to interact, with a virus or viral protein
Resource: http://phipster.org/

Genes (21):
ARHGEF4, ATM, BRCA1, FN1, GRB2, RB1, RBL1, RBL2, SFN, SRC, STAT1, STAT3, SUMO1, SUMO2, UBD, YWHAB, YWHAE, YWHAG, YWHAH, YWHAQ, YWHAZ

Gene list: Junin mammarenavirus glycoprotein precursor (gene: GPC)
